Regulon: GT2 binding targets (part 2 of 2)
Species: Arabidopsis thaliana
Database: Plant Cistrome DAP-seq (O'Malley et al. 2016)
Family: Trihelix
Product: Duplicated homeodomain-like superfamily protein
GEO sample: GSM1925678
Assay: DAP-seq on native, methylated leaf genomic DNA
Peaks: 9430
Target rule: peak summit from 1,000 bp upstream to 200 bp downstream of the gene start

Genes with a peak near their start, continued:
AT4G19450, AT4G19570, AT4G19580, AT4G19950, AT4G19980, AT4G20150, AT4G20160, AT4G20200, AT4G20250, AT4G20820, AT4G20880, AT4G20920, AT4G21216, AT4G21570, AT4G21660, AT4G21870, AT4G21880, AT4G21895, AT4G22000, AT4G22050, AT4G22110, AT4G22250, AT4G22420, AT4G22430, AT4G22517,
AT4G22750, AT4G22870, AT4G22940, AT4G23000, AT4G23040, AT4G23050, AT4G23120, AT4G23370, AT4G23432, AT4G23500, AT4G23590, AT4G23670, AT4G23680, AT4G23880, AT4G23882, AT4G23910, AT4G24025, AT4G24030, AT4G24050, AT4G24170, AT4G24265, AT4G24290, AT4G24430, AT4G24600, AT4G24710,
AT4G24820, AT4G25310, AT4G25330, AT4G25885, AT4G26040, AT4G26225, AT4G26230, AT4G26370, AT4G26375, AT4G26550, AT4G26630, AT4G26660, AT4G26940, AT4G26990, AT4G27480, AT4G27560, AT4G27580, AT4G27595, AT4G27700, AT4G27745, AT4G27840, AT4G27850, AT4G27870, AT4G28290, AT4G28340,
AT4G28350, AT4G28690, AT4G28920, AT4G28930, AT4G29090, AT4G29103, AT4G29260, AT4G29360, AT4G29370, AT4G29590, AT4G29600, AT4G29620, AT4G29650, AT4G29710, AT4G29950, AT4G29970, AT4G30020, AT4G30060, AT4G30090, AT4G30180, AT4G30370, AT4G30380, AT4G30450, AT4G30790, AT4G30940,
AT4G31020, AT4G31100, AT4G31420, AT4G31430, AT4G32105, AT4G32375, AT4G32390, AT4G32470, AT4G32670, AT4G33710, AT4G33930, AT4G33940, AT4G33960, AT4G33985, AT4G34220, AT4G34800, AT4G34881, AT4G34975, AT4G35080, AT4G35165, AT4G35240, AT4G35510, AT4G35720, AT4G35820, AT4G35987,
AT4G36052, AT4G36390, AT4G36590, AT4G36600, AT4G36820, AT4G36960, AT4G37110, AT4G37190, AT4G37210, AT4G37240, AT4G37432, AT4G37550, AT4G37710, AT4G37860, AT4G37880, AT4G38370, AT4G38860, AT4G39050, AT4G39190, AT4G39290, AT4G39300, AT4G39470, AT4G39960, AT59, AT5G01075,
AT5G01320, AT5G01380, AT5G01430, AT5G01440, AT5G01570, AT5G01849, AT5G02550, AT5G02570, AT5G02580, AT5G02850, AT5G02910, AT5G02920, AT5G02940, AT5G02950, AT5G03100, AT5G03435, AT5G03545, AT5G03580, AT5G03590, AT5G03820, AT5G03830, AT5G03920, AT5G04420, AT5G04480, AT5G04600,
AT5G05020, AT5G05113, AT5G05120, AT5G05180, AT5G05190, AT5G05280, AT5G05282, AT5G05320, AT5G05598, AT5G05600, AT5G05890, AT5G06330, AT5G06370, AT5G06380, AT5G06480, AT5G06490, AT5G06560, AT5G06670, AT5G06700, AT5G06730, AT5G06830, AT5G06930, AT5G07030, AT5G07080, AT5G07160,
AT5G07315, AT5G07430, AT5G07770, AT5G08010, AT5G08180, AT5G08230, AT5G08305, AT5G08750, AT5G09370, AT5G09380, AT5G09390, AT5G09540, AT5G09630, AT5G09940, AT5G09975, AT5G10150, AT5G10160, AT5G10190, AT5G10200, AT5G10310, AT5G10560, AT5G10625, AT5G10890, AT5G10946, AT5G10950,
AT5G11000, AT5G11080, AT5G11090, AT5G11310, AT5G11600, AT5G11710, AT5G11940, AT5G11960, AT5G11980, AT5G12110, AT5G12220, AT5G12236, AT5G12450, AT5G12880, AT5G13340, AT5G13350, AT5G13380, AT5G13410, AT5G13830, AT5G14230, AT5G14350, AT5G14360, AT5G14480, AT5G14495, AT5G14590,
AT5G14700, AT5G15010, AT5G15050, AT5G15110, AT5G15200, AT5G15320, AT5G15400, AT5G15480, AT5G15560, AT5G15570, AT5G15660, AT5G16060, AT5G16120, AT5G16375, AT5G16590, AT5G16680, AT5G16720, AT5G17080, AT5G17100, AT5G17110, AT5G17250, AT5G17350, AT5G17500, AT5G17510, AT5G17570,
AT5G17630, AT5G17700, AT5G17830, AT5G18090, AT5G18230, AT5G18245, AT5G18260, AT5G18550, AT5G18700, AT5G18710, AT5G18740, AT5G18760, AT5G18770, AT5G18980, AT5G19025, AT5G19090, AT5G19240, AT5G19270, AT5G19340, AT5G19590, AT5G19710, AT5G19720, AT5G20370, AT5G20390, AT5G20400,
AT5G20430, AT5G20450, AT5G20460, AT5G20580, AT5G20640, AT5G20670, AT5G20740, AT5G20810, AT5G20890, AT5G22430, AT5G22520, AT5G22555, AT5G22810, AT5G22820, AT5G22840, AT5G22920, AT5G22990, AT5G23110, AT5G23405, AT5G23535, AT5G23610, AT5G23930, AT5G23970, AT5G24318, AT5G24370,
AT5G24460, AT5G24610, AT5G24620, AT5G24890, AT5G24940, AT5G25310, AT5G25430, AT5G25790, AT5G25820, AT5G25960, AT5G25970, AT5G25990, AT5G26110, AT5G26150, AT5G26190, AT5G26290, AT5G26360, AT5G26620, AT5G26630, AT5G26790, AT5G26990, AT5G27220, AT5G27230, AT5G27330, AT5G27340,
AT5G27440, AT5G27490, AT5G27495, AT5G27530, AT5G27730, AT5G27810, AT5G27880, AT5G27889, AT5G27930, AT5G28288, AT5G28610, AT5G28620, AT5G32440, AT5G32613, AT5G33370, AT5G33806, AT5G35370, AT5G35375, AT5G35430, AT5G35605, AT5G35735, AT5G35950, AT5G36000, AT5G36260, AT5G37010,
AT5G37310, AT5G37320, AT5G37473, AT5G37530, AT5G37760, AT5G37940, AT5G38170, AT5G38180, AT5G38300, AT5G38344, AT5G38370, AT5G38540, AT5G38690, AT5G38760, AT5G38820, AT5G39220, AT5G39493, AT5G39520, AT5G39730, AT5G39980, AT5G39990, AT5G40275, AT5G40410, AT5G40490, AT5G40660,
AT5G40670, AT5G40680, AT5G40855, AT5G40860, AT5G40900, AT5G41140, AT5G41401, AT5G41450, AT5G41470, AT5G41490, AT5G41580, AT5G41590, AT5G41605, AT5G41612, AT5G41620, AT5G41685, AT5G41900, AT5G42110, AT5G42140, AT5G42200, AT5G42235, AT5G42320, AT5G42360, AT5G42405, AT5G42430,
AT5G42504, AT5G42610, AT5G42640, AT5G42655, AT5G42660, AT5G42690, AT5G42830, AT5G42905, AT5G42910, AT5G43190, AT5G43260, AT5G43401, AT5G43450, AT5G43455, AT5G43460, AT5G43530, AT5G43535, AT5G43540, AT5G43820, AT5G43822, AT5G43830, AT5G43870, AT5G44060, AT5G44080, AT5G44090,
AT5G44265, AT5G44495, AT5G44500, AT5G44830, AT5G44860, AT5G44894, AT5G45275, AT5G45440, AT5G45450, AT5G45470, AT5G45475, AT5G45500, AT5G45650, AT5G45670, AT5G45850, AT5G45950, AT5G45960, AT5G46000, AT5G46295, AT5G46310, AT5G46320, AT5G46520, AT5G46550, AT5G46560, AT5G46595,
AT5G46710, AT5G46820, AT5G46874, AT5G46990, AT5G47060, AT5G47070, AT5G47130, AT5G47160, AT5G47180, AT5G47430, AT5G47435, AT5G47510, AT5G47590, AT5G47660, AT5G47700, AT5G47710, AT5G47890, AT5G47970, AT5G48020, AT5G48110, AT5G48240, AT5G48360, AT5G48385, AT5G48500, AT5G48560,
AT5G48575, AT5G48595, AT5G48655, AT5G48730, AT5G49100, AT5G49110, AT5G49250, AT5G49280, AT5G49370, AT5G49540, AT5G49600, AT5G49900, AT5G50150, AT5G50361, AT5G50410, AT5G50450, AT5G50780, AT5G50805, AT5G50860, AT5G50915, AT5G51030, AT5G51180, AT5G51500, AT5G51610, AT5G51730,
AT5G51780, AT5G51812, AT5G51910, AT5G51950, AT5G52030, AT5G52390, AT5G52410, AT5G52530, AT5G52545, AT5G52650, AT5G52730, AT5G52882, AT5G53020, AT5G53030, AT5G53050, AT5G53144, AT5G53230, AT5G53340, AT5G53486, AT5G53490, AT5G53500, AT5G53592, AT5G53620, AT5G53635, AT5G53750,
AT5G53770, AT5G54067, AT5G54350, AT5G54360, AT5G54460, AT5G54531, AT5G54580, AT5G54790, AT5G54830, AT5G55050, AT5G55180, AT5G55210, AT5G55340, AT5G55430, AT5G55560, AT5G56020, AT5G56040, AT5G56060, AT5G56140, AT5G56200, AT5G56240, AT5G56370, AT5G56390, AT5G56420, AT5G56430,
AT5G56440, AT5G56480, AT5G56520, AT5G56570, AT5G56610, AT5G57060, AT5G57200, AT5G57270, AT5G57670, AT5G57790, AT5G58000, AT5G58030, AT5G58540, AT5G58900, AT5G58930, AT5G59020, AT5G59100, AT5G59210, AT5G59360, AT5G59600, AT5G59610, AT5G59700, AT5G59845, AT5G59940, AT5G60022,
AT5G60030, AT5G60160, AT5G60170, AT5G60250, AT5G60520, AT5G60553, AT5G60615, AT5G60710, AT5G60820, AT5G61110, AT5G61280, AT5G61345, AT5G61390, AT5G61400, AT5G61520, AT5G61530, AT5G61620, AT5G61720, AT5G62140, AT5G62240, AT5G62350, AT5G62440, AT5G62460, AT5G62510, AT5G62550,
AT5G62610, AT5G62623, AT5G62760, AT5G62770, AT5G62830, AT5G62890, AT5G62900, AT5G62960, AT5G62970, AT5G63060, AT5G63063, AT5G63065, AT5G63135, AT5G63145, AT5G63150, AT5G63170, AT5G63390, AT5G63940, AT5G64120, AT5G64130, AT5G64572, AT5G64640, AT5G64730, AT5G65166, AT5G65170,
AT5G65180, AT5G65300, AT5G65590, AT5G65660, AT5G66053, AT5G66310, AT5G66440, AT5G66520, AT5G66580, AT5G66658, AT5G66720, AT5G66810, AT5G66820, AT5G67200, AT5G67488, AT5MAT, ATA1, ATA27, ATARD2, AtATG18a, ATB BETA, ATBCAT-5, ATBET12, ATBETAFRUCT4, ATCES1,
ATCS, ATCTH, ATDOF4.2, ATG2, ATG8B, ATG8F, ATG8G, ATHB-15, ATHB13, ATHB54, ATI2, ATK2, ATK3, ATL2, ATM2, ATMDAR2, ATML1, ATMS1, ATO, ATOZI1, ATPMEPCRD, ATR1, ATR2, ATRER1A, ATS1,
ATSAC1, ATSDI1, ATXR5, AUD1, AUG4, AUG6, AUG7, AUL1, AVA-P4, AVP1, B70, BAN, BARS1, BASS2, BBX10, BBX15, BBX28, BCAT7, BCE2, BGAL11, BGAL2, BGAL3, BGAL4, BGLU17, BGLU25,
BGLU29, BGLU41, BGLU44, BGLU7, bHLH093, bHLH104, BIGYIN, BLH7, BLI, BOB1, BOP2, BPC6, BPM2, BRC1, BRCA1, BRCC36A, BRG2, BRL1, BRM, BRXL4, BSK5, BSL1, BT4, BTI2, BTI3,
BUBR1, bZIP, bZIP2, BZIP27, bZIP4, bZIP44, BZIP61, bZIP68, bZIP7, BZIP9, BZO2H1, BZO2H3, C4H, CAB2, CAB3, CAD1, CAF1, CAK4, CAM4, CAM5, CAM6, CARB, CASP5, CAT3, CAT8,
CAX9, CB5-A, CB5-C, CB5-E, CBL3, CBL9, CBP60G, CBR, CBSX6, CCB3, CCC1, CCP2, CCR1, CCR2, CCR3, CCS, CDC20.2, CDC27a, CDC45, CDC6, CDF2, CDG1, CDKE;1, CDR1, CEL5,
CER10, CESA1, CESA10, CESA2, CEV1, CGA1, CHIL, CHLI2, CHR42, CHX2, CHX9, CIA2, CID12, CIPK23, CIPK4, CK1, ckl10, CKX1, CLE16, CLE2, CLE22, CLE40, CLE42, CLE8, CLO4,
CLPS3, CLPX, CNGC3, CNGC4, CNGC7, COBL10, COBL6, COPT1, COPT3, COR15A, COR27, COV1, CP29, CPD, cpHsc70-2, CPK1, CPK27, CPK30, CPK32, CPL1, CPL2, CPN60A, Cpn60beta2, CPSF100, CPSF30,
cPT4, cPT6, CRCK2, CRCK3, CRF1, CRF10, CRF11, CRF2, CRF3, CRF4, CRF6, CRF9, CRK, CRK37, CRK42, CRK8, CRLK1, CRU2, CS26, CSA1, CSD1, CSLA02, CSLC12, CSLD6, CSLG2,
CSN6A, CTEXP, CTL2, CuAO1, CUC2, CUL4, CW14, CW7, cwINV4, CXE18, CXIP4, CYC3B, CYCA2;4, CYCA3;3, CYCB1;5, CYCB2;4, CYCD3;2, CYCD4;1, CYCD7;1, CYCT1;3, CYP5, CYP51G1, CYP706A6, CYP709B3, CYP715A1,
CYP71A15, CYP71A25, CYP721A1, CYP77A5P, CYP77B1, CYP78A9, CYP79A2, CYP79B2, CYP81D5, CYP81F3, CYP86C2, CYP88A3, CYP96A15, CYP96A9, CYP97B3, CYP98A3, CYT1, CYTC-2, DABB1, DAR3, DCL1, DCL4, DDB2, DDI1, DEAR3,
DEG3, DEL2, DEL3, DER1, DES-1-LIKE, DFL1, DGK6, DGK7, DGL, DGL1, DHAR1, DIM1A, DIR1, DiT2.2, DJ1F, DL1C, DL1D, DML3, DMP1, DMP7, DMR6, DOR, DPB, DR4, DREB1A,
DRIP2, DRL1, DRNL, DRP4A, DRP5A, DUR3, DWF1, DYL1, EBS, EC1.1, EC1.5, ECIP1, ECT2, ECT7, EDA30, EDA40, EDA5, EDA8, EDM2, EDR1, EDR2, EDS5, EGY1, EHD1, EIF2 BETA,
EIF3A, ELF5, ELIP1, ELP1, EMB1006, EMB1030, emb1129, emb1138, emb1211, emb1507, emb1692, EMB2001, emb2204, EMB2369, emb2410, emb2742, EMB2763, EMB2773, EMB2794, EMB2816, EMB3003, EMB3011, EMB3105, EMB93, EME1A,
EMF1, ENODL14, ENODL16, ENODL19, EOL1, EP1, ER, ERD4, ERF1, ERF12, ERF38, ERF71, ERF73, ERL2, ESL1, ESP, ET2, ETC2, ETO1, EXL6, EXL7, EXO70C2, EXO70D2, EXO70G1, EXO70H4,
EXO70H7, EXP3, EXPA15, EXPA6, EXPA9, EXPB2, EXPB4, EXT13, EXT6, FAD2, FAD3, FAP1, FAR7, FBH1, FBW2, FC1, FD3, FED A, FER3, FH3, FHY3, FIB, FIE, FIP1[V], FIP37,
FLA2, FLA8, FLN2, FLOT1, FLS5, FOLB2, FOLB3, FP3, FRA3, FRB1, FRO1, FRS4, FSD2, FT1, G-TMT, G2484-1, G3Pp1, G4, GA1, GA2OX2, GA2OX4, GAD2, GAE1, GAE5, GAE6,
GALK, GALS1, GALT1, GAMMA CA1, GAMMA CA3, GAMMA-H2AX, GAPC2, GAS41, GATA11, GATA27, GATA5, GATL2, GATL5, GAUT1, GBF2, GC2, GDH2, GDI, GDI1, GDPD2, GDU1, GDU2, GEK1, GGP1, GGP3,
GGPS2, GH3.1, GH9B1, GH9B15, GH9B6, GH9B8, GHS1, GI, GILT, GLE1, GLIP5, GLN1.3, GLP10, GLR2, GLR2.3, GLT1, GLTP3, GLX2-1, GLYI4, GMI1, GNL2, GolS4, GolS7, GPAT6, GPAT9,
GPS1, GPT1, GR-RBP2, GR-RBP5, GRF4, GRF5, GRH1, GRL, GRP2, GRP5, GRP7, GRP9, GRV2, GRXS13, GRXS17, GS2, GSH1, GSL12, GSR2, GSTF5, GSTU10, GT18, GT2, GTE8, GulLO4,
HA3, HA7, HAF01, HAG1, HAI1, HAM2, HAT1, HAT3, HB-1, HB-12, HB-2, HB-7, HB22, HB23, HB25, HB33, HCD1, HCF101, HCF164, HDA15, HDA7, HDG11, HDG3, HDG4, HDG8,
hemb2, HESO1, HHP2, HINT3, HIS1-3, HIS4, HLS1, HMG1, HMG2, HMGB5, HMGB6, HPT1, HSFA3, HSFB4, HSP60, HSP70, HSP81-3, Hsp81.4, HTA11, HTH, HVA22C, HVA22E, HVA22H, IAA15, IAA8,
IBR3, ICK1, ICK3, ICK5, IDD1, IDD2, IDD5, IDL2, IDN2, IGMT3, ILR1, IMB1, IMPA-1, IND, INO, INT1, INT2, INT4, INV-E, iPGAM2, IPMI1, IPT5, IPT6, IQD16, iqd2,
iqd32, Iqd4, IRE1A, IRT3, IRX12, IRX14, IRX15-L, IRX3, J8, JAG, JAZ12, KAPP, KCR1, KCS8, KIN10, Kin3, KIPK, KLCR2, KNAT2, KNAT5, KNU, KPL, KRP2, KT1, KUP10,
KUP11, KUP6, KUP9, La1, LAC2, LARP1b, LARP1c, LAS, LAX2, LAZ5, LBD10, LBD18, LBD25, LBD29, LBD35, LBD40, LBD41, LBD5, LBD8, LBO1, LCR, LCR12, LCR2, LCR20, LCR26,
LCR30, LCR31, LCR35, LCR45, LCR5, LCR61, LCR67, LCR69, LCR72, LCR81, LCR82, LDL3, LEA7, LECRKA4.1, LECRKA4.3, LEJ1, LFY, LGO, LGT5, LGT8, LHB1B1, LHB1B2, LHCB2.1, LHCB2.2, LHCB5,
LINC2, LINC4, LOG8, LOL2, LON2, LON3, LOS4, LPP4, LPPepsilon1, LSH9, LSM1A, LSM2, LSU4, LTI78, LUG, LUL3, LUL4, LURP1, LYK3, LYM3, MAA3, MAD2, MAGO, MAM1, MAN2,
MAP65-1, MAP65-9, MAP70-4, MAPKKK16, MAPKKK5, MAPKKK7, MBD5, MC5, MCM9, MED8, MEE45, MEE62, MEE9, MEF9, Mfl1, MFP2, MGDC, MGT10, MGT9, MIOX2, MIOX4, MIPS2, MIPS3, MIR156c, MIR156d,
MIR157d, MIR161, MIR162b, MIR166b, MIR166f, MIR166g, MIR167a, MIR167c, MIR167d, MIR168a, MIR172a, MIR173, MIR319b, MIR390a, MIR398b, MIR399c, MIR405a, MIR405b, MIR405d, MIR406, MIR413, MIR774a, MIR776, MIR845b, MIR858a,
MIR868, MIR869, MIRO2, MK, MKK8, MKP1, MLO12, MLO3, MLP328, MLS, MMZ1, MNP, MORF3, MOS4, MPC, MPK19, MPK20, MRE11, MRLK, MS2, MSL6, MTA, MTHFR1, MTM1, MTO1,
MUB1, MUR3, MUR4, MUTE, MYB10, MYB100, MYB104, MYB106, MYB108, MYB111, MYB112, MYB118, MYB120, MYB16, MYB21, MYB23, MYB3R-3, MYB4, MYB47, MYB5, MYB51, MYB55, MYB63, MYB64, MYB67,
MYB70, MYB72, MYB73, MYB84, MYB87, MYB96, NAC001, NAC004, NAC014, NAC023, NAC041, NAC050, NAC052, NAC060, NAC061, NAC067, NAC069, NAC077, NAC080, NAC084, NAC089, NAC093, NAC094, NAC097, NAC103,
NAC2, NAC3, NAC6, NADK2, NADP-ME2, NAI2, NAK, NANA, NARA5, NAS2, NAS4, NAT8, NDC1, NdhL, NDL1, NET1A, NET1B, NET1C, NET2B, NF-YA1, NF-YA6, NF-YB10, NF-YC11, NF-YC8, NFU4,
NFU5, NHL1, NHX1, NIK3, NIP5;1, NIR1, NIT2, NIT4, NOI, NOXY2, NPC2, NPC5, NPGR1, NPGR2, NRAMP2, NRPD1A, NRPE3B, NRT1.7, NS1, NSP3, NTL8, NTM1, NTMC2T6.1, NUC-L2, NUDT2,
NUDX1, NUDX27, OBE1, OBP2, OEP37, OEP80, OLEO4, OPS, OPT1, OPT2, ORC3, ORP1A, ORP1B, OSB3, OTP43, OTP82, OTS2, OZF1, OZF2, P4H13, P5CS2, PAB2, PAB6, PAB8, PAG1,
PAL1, PAN, PAO5, PAP1, PAP13, PAP20, PAP3, PAP8, PARP2, PBB1, PBL1, pBRP2, PBS1, PCAP1, PCB2, pde194, PDE329, PDE345, PDF2, PDF2.1, PDH-E1 BETA, PDIL1-1, PDIL1-3, PDK, PDV1,
PE11, PEI1, PEN2, PEN3, PEP7, PERK11, PERK8, PERK9, PEX11B, PEX5, PFA-DSP1, PFK2, PFL, PGA4, PGL1, PGP10, PH1, PHB, Phox1, PHS1, PHT3;2, PHT4;3, PHV, PI, PI4K GAMMA 7,
PID, PIL2, PIL5, PIP1C, PIP5K4, PIR121, PIRL6, PIRL9, PKL, PLC1, PLC4, PLE, PLIM2c, PLT1, PMAT1, PMD2, PME31, PME44, PMEAMT, PMEPCRA, PMSR3, PMT1, PNC2, PnsB5, PnsL4,
POR, PP2-B12, PP2-B6, PPC1, PPC2, PPC3, PPC4, PPD1, PPI1, PRA1.G2, PRAF1, PRF1, PRK, PROPEP2, PROT1, PRP39-2, PRT6, PSBY, PSD3, PTAC3, PTR5, PUM11, PUM23, PUM3, PUP11,
PUP19, PUP5, PUP9, PUT5, PUX4, PYD1, PYD4, PYE, PYL1, PYL2, PYL5, QC, QKY, QRT1, QRT3, QUA1, RABA1f, RABA5a, RAC6, RAD23A, RAD23D, RALFL10, RALFL13, RALFL20, RALFL21,
RALFL29, RALFL30, RAN1, RANGAP2, RAP2.4, RBCS1A, RBCS2B, RbcX1, RBP1, RBP47B, RCAR3, RCF3, RD2, RD26, RD28, RDUF1, REM22, RFC1, RGA1, RGE1, RGF4, RGF5, RGL2, RHA2A, RHB1A,
RHC2A, RHD3, RHM3, RHS6, RIC7, RIE1, RING, RING1B, RIP2, RIPK, RK2, RKF3, RKL1, RKP, RL6, RLK902, RLP23, RLP33, RLP38, RLP4, RLP52, RMA1, RNR2A, ROC4, ROC7,
ROF1, ROP2, ROPGAP3, ROPGEF5, ROPGEF7, RPA, RPB5D, RPN1A, RPP13, RPS10, RPS5A, RPT5B, RR12, RR3, RRP41, RRP41L, RRTF1, RS2Z33, RSH2, RTFL10, RTNLB13, RWA4, SAC8, SAE1A, SAG20,
SAMDC, SBT4.12, SBT5.4, SCA3, SCAMP5, SCAR4, SCI1, SCL13, SCL14, SCL30, SCL5, SCL8, SCPL19, scpl20, scpl25, SCPL27, SCPL45, SCPL7, SCRL20, SCRL3, SDC, SDE3, SDG2, SDG38, SDH8,
SDHAF2, SEN2, SERK1, SERK5, SETH6, SFH3, SFP1, SFR2, SGA2, SGP2, SHR, SHT, SIM, SIP2;1, SIS, SK12, SK3, SK4, SKdZeta, sks18, SLD1, SLP2, SLP3, SLY2, SMAP1,
SMP2, SNAP29, SNAP30, SNL3, SNL4, SnRK1.3, SNRK2.9, SOL1, SOM, SON1, SOS2, SP1L1, SP1L2, SP1L4, SPC98, SPH1, SPHK1, SPL, SPL10, SPL14, SPL4, SPL9, SPP, SPS1, SPS2,
SPS3F, SPT16, SPX4, SQE3, SRC2, SRF3, SRF7, SRO5, SRP3, SRS7, SSL1, ST4B, STK, STOMAGEN, STP12, STP9, SULTR3;5, SUN1, SUR1, SUT4, SUV2, SUVH1, SVL4, SWC2, SWEET17,
SWP, SYN2, SYP32, SYP41, SYP52, TAA1, TAF5, TAP38, TAT3, TAT7, TBL10, TBL18, TBL23, TBL26, TBL27, TBL31, TBL39, TBL5, TBP1, TCH4, TCP11, TCP14, TCP5, TCTP, TEM1,
TET13, TET14, TET17, TET4, TEX1, TGA10, TGG2, TH8, THE1, THI2.1, THM1, TIC, TIFY10B, TIP5;1, TK1b, TL29, TLP10, TLP11, TMAC2, TMK1, TMN6, tny, TOC159, TOC64-V, TOE2,
TOM40, TOM6, TOP1ALPHA, TPR8, TPS04, TPS5, TRA2, TRB1, TRFL10, TRM10, TRM12, TRM15, TRM17, TRM22, TRM27, TRN1, TRX1, TRXF1, TSD2, TSL, TSO2, TT1, TT12, TTG1, TTL1,
TUA2, TUA3, TUB1, TUB5, TUB9, Tudor2, TXR1, TYRDC, U12, UBC11, UBC4, UBC9, UBP11, UBP15, UBP20, UBP27, UBP3, UGE5, UGT73D1, UGT75B2, UGT84A1, UGT85A3, UKL3, ULP1D, ULT2,
UMAMIT12, UMAMIT14, UMAMIT22, UMAMIT26, UMAMIT27, UMAMIT29, UMAMIT31, UMAMIT32, UMAMIT41, UMAMIT43-psi, UMAMIT44, UNE15, UNE7, UPL7, UTR2, UTR5, UVR8, VAB3, VAMP727, VAMP728, VAP27-1, VAR1, VEL1, VFB1, VGD1,
VHA-A1, VIM1, VIM4, VLN3, VPS2.3, VPS35A, VPS46.1, VSR1, VTE5, WAVH1, WAVH2, WCRKC1, WIP3, WOX10, WOX11, WOX13, WOX14, WOX8, WPP1, WRKY11, WRKY2, WRKY27, WRKY3, WRKY32, WRKY41,
WRKY42, WRKY47, WRKY55, WSIP2, XBAT35, XERICO, XGD1, XI-I, XIG, XIH, XLG2, XPL1, XRCC4, XRN2, XRN4, XT1, XTH14, XTH26, XTH28, XTH30, XTH4, XTH8, XXT5, XYP1, YKT61,
ZAP1, ZAT, ZFHD1, ZFN2, ZFP4, ZFWD1, ZIM, ZPR1, ZPR4
